Fbl_27, allen brain
Homo sapiens, Human Reference Atlas ASCT+B tables

Located in: brain
Organ: allen brain
References: Siletti, Kimberly et al. 2022. "Transcriptomic diversity of cell types across the adult human brain." bioRxiv. https://doi.org/10.1101/2022.10.12.511898; https://doi.org/10.1101/2022.10.12.511898

Gene markers (3):
ABCA8 FMO2 LINC02147
